transmembrane receptor protein serine/threonine kinase activity
Homo sapiens, Gene Ontology annotations

Combining with a signal and transmitting the signal from one side of the membrane to the other to initiate a change in cell activity by catalysis of the reaction: ATP protein serine = ADP + protein serine phosphate, and ATP + protein threonine = ADP + protein threonine phosphate.

Identifier: GO:0004675
Parent terms: is a protein serine/threonine kinase activity; is a transmembrane receptor protein kinase activity
Child terms with annotated genes: transforming growth factor beta receptor activity (12); activin receptor activity (9); BMP receptor activity (8)
Aspect: molecular function
Evidence codes: EXP inferred from experiment; IDA direct assay; IEA electronic annotation; ISS sequence or structural similarity; NAS non-traceable author statement; TAS traceable author statement

Genes annotated directly (8):
- TGFBR1 (transforming growth factor beta receptor 1): enables, IDA (has input ENG; has input SMAD2) PMID:12015308; IDA (has input ENG) PMID:19736306; IEA
- BMPR1B (bone morphogenetic protein receptor type 1B): enables, NAS PMID:10051328; IEA; ISS
- ACVR1 (activin A receptor type 1): enables, IDA (part of activin receptor signaling pathway) PMID:19506109; IDA (has input ENG) PMID:19736306; NAS PMID:8242742; EXP PMID:9748228; 1 more
- ACVR1B (activin A receptor type 1B): enables, NAS PMID:9032295; IEA
- ACVRL1 (activin A receptor like type 1): enables, NAS PMID:8242742; IEA
- ACVR2A (activin A receptor type 2A): enables, TAS PMID:1314589; EXP PMID:25368322; IEA
- TGFBR2 (transforming growth factor beta receptor 2): enables, IDA (has input ENG; has input TGFBR1) PMID:12015308; IEA
- BMPR1A (bone morphogenetic protein receptor type 1A): enables, TAS; IEA

Genes annotated directly: enables, IEA (5):
- AMHR2 (anti-Mullerian hormone receptor type 2)
- BMPR2 (bone morphogenetic protein receptor type 2)
- ACVR2B (activin A receptor type 2B)
- ACVR1C (activin A receptor type 1C)
- LY6G6E (lymphocyte antigen 6 family member G6E (pseudogene))

Further genes annotated to more specific terms (6):
LTBP4 LTBP1 TGFBR3L TGFBR3 SOSTDC1 HJV
